# mammary gland alveolus development

Organism: Rattus norvegicus
Source: Gene Ontology annotations
Aspect: biological process
Evidence codes: ISO sequence orthology; ISS sequence or structural similarity

The progression of the mammary gland alveolus over time, from its formation to its mature state. The mammary gland alveolus is a sac-like structure that is found in the mature gland.

Genes annotated directly (2):
- Erbb4 (erb-b2 receptor tyrosine kinase 4): involved in, ISS; ISO
- Id2 (inhibitor of DNA binding 2): involved in, ISS; ISO

Genes annotated directly: acts upstream of or within, ISO (17):
Egf, Ddr1, Tph1, Areg, Ar, Vegfa, Ccnd1, Prlr, Agap2, Tnfrsf11a, Socs2, Chuk, Phb2, Hoxa5, Esr1, Tgfa, Tnfsf11

Further genes annotated to more specific terms (3):
Foxf1 Foxb1 Hif1a

Identifier: GO:0060749
Parent terms: is a animal gross anatomical part developmental process; part of mammary gland lobule development
Child terms with annotated genes: epithelial cell differentiation involved in mammary gland alveolus development (4)
